positive regulation of reactive oxygen species biosynthetic process
Canis lupus familiaris, Gene Ontology annotations

Any process that activates or increases the frequency, rate or extent of reactive oxygen species biosynthetic process.

Identifier: GO:1903428
Synonyms: positive regulation of reactive oxygen species anabolism; positive regulation of reactive oxygen species biosynthesis; positive regulation of reactive oxygen species formation; positive regulation of reactive oxygen species synthesis; up regulation of reactive oxygen species anabolism; up regulation of reactive oxygen species biosynthesis
Parent terms: is a positive regulation of biosynthetic process; is a regulation of reactive oxygen species biosynthetic process; is a positive regulation of reactive oxygen species metabolic process
Regulates: positively regulates reactive oxygen species biosynthetic process
Child terms with annotated genes: positive regulation of hydrogen peroxide biosynthetic process (1)
Aspect: biological process
Evidence codes: IEA electronic annotation

Genes annotated directly: involved in, IEA (4):
ADGRB1, CD36, RAB27A, TLR4

Further genes annotated to more specific terms (1):
ZNF205
